Organism: Homo sapiens
Source: miEAA, miRBase Pubmed precursor

microRNAs (1):
hsa-mir-2861

microRNA set: 19920351
